Disease: PRIMORDIAL DWARFISM-IMMUNODEFICIENCY-LIPODYSTROPHY SYNDROME
Species: Homo sapiens
Database: Rat Genome Database disease ontology annotations
Description: This disease is characterized by pre- and postnatal growth restriction, with extreme microcephaly, short stature, and absence of subcutaneous fat. There is also significant hematologic/immune dysfunction, with hypo- or agammaglobulinemia, as well as lymphopenia, anemia, and thrombocytopenia, and most affected individuals succumb to infection in early childhood.
Identifier: DOID:9004216
Synonyms: PDIL
Parent terms: is a primary immunodeficiency disease; is a lipodystrophy; is a Dwarfism
Evidence codes: IAGP association of genotype and phenotype

Genes annotated directly (1):
- PRIM1 (DNA primase subunit 1): IAGP from ClinVar; IAGP from OMIM; IAGP from ClinVar PMID:25741868
